Gene set: DG(20:5(5Z,8Z,11Z,14Z,17Z)/20:2(11Z,14Z)/0:0)
Species: Homo sapiens
Database: Harmonizome dataset HMDB Metabolites of Enzymes
Link: http://www.hmdb.ca/metabolites/HMDB07573
Set type: metabolite
Association: protein-metabolite associations by manual literature curation
Measurement: association by literature curation

Genes (120):
AGK, AKAP13, ARAF, ARHGAP29, ARHGAP45, ARHGEF2, ARHGEF28, AWAT1, AWAT2, BRAF, CDC42BPA, CDC42BPB, CDC42BPG, CDIPT, CDS1, CDS2, CEL, CHN1, CHN2, CHPT1, CIT, DAGLA, DAGLB, DEF8, DGAT1,
DGAT2, DGAT2L6, DGKA, DGKB, DGKD, DGKE, DGKG, DGKH, DGKI, DGKK, DGKQ, DGKZ, GAL3ST1, GMIP, KSR1, KSR2, LIPC, LIPE, LIPF, LIPG, LPL, MOGAT1, MOGAT2, MOGAT3, MYO9A,
MYO9B, PCYT1A, PDZD8, PGS1, PITPNM1, PLCB1, PLCB2, PLCB3, PLCB4, PLCD1, PLCD3, PLCD4, PLCE1, PLCG1, PLCG2, PLCH1, PLCH2, PLCZ1, PLEKHM1, PLEKHM1P1, PLEKHM3, PLPP1, PLPP2, PLPP3, PNLIP,
PNLIPRP1, PNLIPRP2, PNLIPRP3, PNPLA2, PNPLA3, PNPLA4, PRKCA, PRKCB, PRKCD, PRKCE, PRKCG, PRKCH, PRKCI, PRKCQ, PRKCZ, PRKD1, PRKD2, PRKD3, RACGAP1, RAF1, RAPGEF2, RASGRP1, RASGRP2, RASGRP3, RASGRP4,
RASSF1, RASSF5, ROCK1, ROCK2, SGMS1, SGMS2, SNTG1, STAC, STAC2, STAC3, TNS2, TRPC3, TRPC6, TRPC7, UNC13A, UNC13B, UNC13C, VAV1, VAV2, VAV3
